# bile duct inflammation

Organism: Mus musculus
Source: Mouse Genome Informatics, Mammalian Phenotype annotations of single-gene genotypes

local accumulation of fluid, plasma proteins, and leukocytes in the bile ducts

Genes whose perturbation gives this phenotype (6):
- Abcb4 (ATP-binding cassette, sub-family B member 4): Abcb4<tm1Bor>/Abcb4<tm1Bor> PMID:7977654; Abcb4<tm1Bor>/Abcb4<tm1Bor> PMID:21292027; Abcb4<tm1Bor>/Abcb4<tm1Bor> PMID:14752830; 1 more
- Ahr (aryl-hydrocarbon receptor): Ahr<tm1Gonz>/Ahr<tm1Gonz> PMID:7732381
- Arl3 (ADP-ribosylation factor-like 3): Arl3<Gt(OST263303)Lex>/Arl3<Gt(OST263303)Lex> PMID:16565502
- Map3k14 (mitogen-activated protein kinase kinase kinase 14): Map3k14<aly>/Map3k14<aly> PMID:9620319
- Pkd1 (polycystin 1, transient receptor potential channel interacting): Pkd1<tm1Jzh>/Pkd1<+> PMID:9988265
- Pkhd1 (polycystic kidney and hepatic disease 1): Pkhd1<tm1.1Ggg>/Pkhd1<tm1.1Ggg> PMID:17575307

Identifier: MP:0003254
Synonyms: cholangitis
Parent terms: is a increased inflammatory response; is a abnormal bile duct physiology
